Transcription factor: OVOL2 (ovo like zinc finger 2)
Species: Homo sapiens
Database: ChEA3 tissue library, innate immunity
Content: genes co-expressed with the factor in samples of this tissue

Co-expressed genes (300):
RP11-290L1.7, RP11-157L3.9, UGT2B27P, RP11-179A10.3, TRBV24OR9-2, OR7M1P, RP11-861L17.2, RP11-46I8.4, CTD-3116E22.6, OR52W1, AC083862.6, AC069063.1, CIAO2AP1, RP11-83M16.4, TRAV40, RP11-495P10.4, RP11-43P8.2, HMGN1P34, FYTTD1P1, FAM166AP5, RP11-401G5.1, OR2R1P, FGF7P1, CTD-2315A10.2, SNRPEP8,
RP11-28O3.1, IGHVIII-5-2, OR14J1, OR4A21P, RP11-166N6.3, AC006499.7, RP11-589M4.4, RP11-355B11.1, QRSL1P3, RP11-790I12.6, OR10AA1P, RP11-419C19.1, OR7H1P, RP11-379J13.1, KCNK18, OR6N2, MTCO1P54, IVL, TRAJ27, RP11-32A1.2, GSTA7P, PHB1P12, RP11-423F24.3, RP11-603B24.1, RP3-389A20.5,
RP1-241P17.7, RP11-102D18.1, SFTA2, RP1-13D10.5, OR4S1, MRGPRX1, RP11-308N19.5, MORF4L1P7, ATP8A2P2, OR4K8P, DDX11L10, TPPP3, HIGD1AP17, RP11-807E13.3, CTD-2535P7.1, CTD-2008P7.6, CLCA3P, CTD-2110K23.1, AKR1C5P, AC006539.3, RPH3A, RP11-807E13.2, RP11-141C7.3, SUMO1P1, RP11-420J11.1,
AC087163.3, RPL7AP56, RP11-158I3.1, PRAMEF22, PROKR2, AC026954.6, RP11-244H18.4, TMEM248P1, RP11-204M4.2, SIGLEC20P, ANKRD36B, ADAM30, AC003989.3, RP11-457P14.6, RP11-271K11.6, RP1-180M12.1, GU182353.1, RP11-3K24.1, CTD-2132H18.5, RP11-167N4.4, KRTAP6-1, RP11-26C10.1, SLC46A2, AMD1P1, DEFB118,
RP11-391J13.1, CD244, RP11-451J24.1, RP11-178C3.7, MTCO1P5, KCNMB3P1, AL445183.1, RP13-36G14.3, DNM1P38, AQP10, CYP2T1P, HSPE1P25, GLDN, KCNH4, ANGPTL5, KIF18BP1, RP11-475I24.7, OR11H5P, KRT18P1, SLC17A7, PGBD4P3, CICP22, SNRPCP4, TUBB1, RP11-1360M22.10,
OR51N1P, RP11-424M22.1, LLNLR-276E7.1, NOX3, RP11-57B24.2, MYOZ2, DUSP7, RP11-390G14.1, RAD17P1, SHC4, NAA11, OR8J1, ROS1, RETNLB, GAGE2A, RP11-477L16.2, MARK2P11, NPPC, OR7C2, RP11-209D20.2, PGLYRP2, RP11-357G3.1, KRT17P4, MXRA5Y, RP11-344L13.1,
MTCO1P11, CTD-2320J21.1, RP5-1073F15.1, AC087762.1, CICP12, RP11-211N8.6, RP4-576H24.5, RP11-323C15.1, AFM, GP9, HMGB3P12, CTD-2258A20.3, VN1R48P, BUD31P1, SNX2P2, CBX3P8, RTL3, RP11-529A4.9, SLC39A2, AC092170.1, TEX28, ADAMTSL3, TSEN2P1, NDUFB1P2, WFIKKN1,
GPX5, GALNT9, RP11-66N5.2, AKR1B15, RP11-536C10.3, PGR, ACTR3BP2, RP11-953B20.2, VN1R7P, RP11-356I18.1, TERF1P4, RARRES2P9, CTD-3051L14.13, RP11-359B20.5, OR4C48P, TAS2R39, KIAA1328, OR6M2P, SPANXN1, CDIN1, OR52B1P, SCGB2A1, ERG, AQP7, ITGA6,
P2RX6P, DUX4L28, SERPINA15P, PRR18, RP11-60C6.6, GRAMD4P2, CU104787.1, ABCB10P1, WNT6, TRBV23-1, OFD1P2Y, FAM47DP, ZBTB45P1, RP11-684B20.1, RP11-529A4.10, SCGB2A2, CCDC34P1, RP5-1059H15.1, OR5P4P, AC018696.1, OR4G1P, ECM1P1, FAM120C, MORC4, LRTM3,
PRELID3BP7, NEK4P3, CH17-60O17.6, RP11-689J19.1, NPM1P2, HIGD1C, THAP12P3, RP11-347H15.1, CFAP58, SPATA31A5, DEFB113, CTB-47B8.4, CCDC172, CFHR4, RPL7AP15, RP11-278L15.3, RP11-81B23.1, KLHL30, GFRA4, FOLH1, OR52R1, MTND4P28, RP11-75A9.1, OR11I1P, RP11-373N24.2,
RPL23AP86, TSPY23P, EXOGP1, RP11-146F11.4, CETN1, RP11-710N8.3, CTD-2537L20.1, CDY15P, RP11-693I21.1, RBP2, RP11-758I14.2, RP4-639J15.2, RPL32P14, RP11-273P3.1, CYP46A4P, RP11-736G13.2, PPP1R26P5, OR4F4, IGHV3-37, RP11-453N3.1, RP11-435I3.1, AC004004.2, RBMY2GP, OR5D18, SMIM21,
RP4-608O15.4, MTCYBP20, FMO11P, RP11-550A9.1, RP11-326A19.2, OR5T3, RP11-814M22.2, SMCO4P1, RP11-78E6.1, PANX3, OR10G8, SGO1P2, PROS2P, RP11-627K11.5, FAM47B, OR10H5, FRG2GP, FAM47A, OR51D1, OR5F1, RP11-728L1.1, RP11-515C16.7, RP11-702C7.1, RP11-450H5.4, KRTAP13-2
